Organism: Homo sapiens
Source: miEAA, miRTarBase mature

microRNAs (80):
hsa-miR-3973, hsa-miR-548aq-5p, hsa-miR-1825, hsa-miR-370-3p, hsa-miR-1468-3p, hsa-miR-375-3p, hsa-miR-548d-5p, hsa-miR-548o-5p, hsa-miR-329-3p, hsa-miR-586, hsa-miR-449b-5p, hsa-miR-34c-5p, hsa-miR-548w, hsa-miR-548au-3p, hsa-miR-30a-5p, hsa-miR-548ac, hsa-miR-657, hsa-miR-6771-3p, hsa-miR-30d-5p, hsa-miR-8485, hsa-miR-603, hsa-miR-548z, hsa-miR-100-5p, hsa-miR-3665, hsa-miR-186-5p,
hsa-miR-5580-3p, hsa-miR-4282, hsa-miR-548x-5p, hsa-miR-4679, hsa-miR-548as-5p, hsa-miR-548bb-3p, hsa-miR-1246, hsa-miR-3941, hsa-miR-548ad-5p, hsa-miR-3163, hsa-miR-548ar-5p, hsa-miR-208a-5p, hsa-miR-548b-5p, hsa-miR-548ay-5p, hsa-miR-31-3p, hsa-miR-524-5p, hsa-miR-34a-5p, hsa-miR-30e-5p, hsa-miR-3613-3p, hsa-miR-6893-3p, hsa-miR-93-5p, hsa-miR-30c-5p, hsa-miR-148a-3p, hsa-miR-520d-5p, hsa-miR-935,
hsa-miR-548a-5p, hsa-miR-548g-5p, hsa-miR-548c-5p, hsa-miR-548am-5p, hsa-miR-520h, hsa-miR-6826-5p, hsa-miR-548i, hsa-miR-548y, hsa-miR-559, hsa-miR-548as-3p, hsa-miR-362-3p, hsa-miR-520g-3p, hsa-miR-548h-5p, hsa-miR-548ab, hsa-miR-548ap-5p, hsa-miR-208b-5p, hsa-miR-548ak, hsa-miR-154-5p, hsa-miR-30b-5p, hsa-miR-548ae-5p, hsa-miR-548d-3p, hsa-miR-548f-5p, hsa-miR-548au-5p, hsa-miR-548j-5p, hsa-miR-548bb-5p,
hsa-miR-449a, hsa-miR-6739-3p, hsa-miR-548h-3p, hsa-miR-548aw, hsa-miR-548aj-5p

microRNA set: CBX3
